Disease: ornithine translocase deficiency
Species: Homo sapiens
Database: GenCC gene-disease validity submissions
Identifier: MONDO:0009393

Genes (1):
- SLC25A15 (solute carrier family 25 member 15): definitive (autosomal recessive, ClinGen) PMID:10369256 PMID:10805333; strong (autosomal recessive, Labcorp Genetics (formerly Invitae)) PMID:238970 PMID:11552031; supportive (autosomal recessive, Orphanet) PMID:22649802; strong (autosomal recessive, PanelApp Australia) PMID:10369256 PMID:19242930; 2 more
